Organism: Homo sapiens
Source: LncTarD

Positively regulated targets (3):
- NEAT1 (nuclear paraspeckle assembly transcript 1): Prostate cancer, transcriptional regulation, cancer progression(+); PMID 25415230
- H19 (H19 imprinted maternally expressed transcript): Estrogen-receptor positive breast cancer, chemoresistance(+); PMID 27845892
- LINC00472 (long independently transcribed non-coding RNA 472): Breast cancer, interact with protein, cell proliferation(-);cell invasion(-);cell migration(-);tumor growth(-); PMID 30830488

Negatively regulated targets (1):
- HOTAIR (HOX transcript antisense RNA): Breast cancer, chromatin looping;enhancer;interact with protein, chemoresistance(+);cancer progression(+); PMID 26364613, 23375982

Regulator (lncRNA or gene): ESR1 (estrogen receptor 1)
